hsa-miR-3619-5p
Homo sapiens, DIANA-TarBase v9

Targets supported by Chimeric fragments (1):
- UTP14C (UTP14C small subunit processome component)

Targets supported by HITS-CLIP (38):
ACACA, ANKS1B, CARMIL1, CCND2, CD151, CDC42BPB, DCHS1, EP400, FHIP1A, FOCAD, GNPTAB, HIPK1, IP6K2, KHDC4, KIF3C, LONRF1, MAP1B, MEF2C, MLLT6, NEO1, NRXN2, OSBP, PALM2AKAP2, PSIP1, PWWP2A,
SLC25A24, SLC35F1, SLC38A9, SLITRK1, SPECC1L, SPECC1L-ADORA2A, UBE2B, UBR4, UHMK1, VIM, YDJC, ZBTB7A, ZMIZ1

Targets supported by PAR-CLIP (27):
BET1 RASSF8 ELL SLC20A1 PROSER1 H2BC3 KDELR2 SKI ZCCHC17 PDLIM5 NUFIP2 RAB35 PCBP1 UBB GOLT1B PIP4K2C TSC1 TECR CHD4 LARP4B ZFP91 BRD4 MARCHF7 PIGV GIGYF1
NFIB LAMTOR1
